Transcription factor: SPEN (spen family transcriptional repressor)
Species: Homo sapiens
Database: ChEA3 tissue library, hematopoietic
Content: genes co-expressed with the factor in samples of this tissue

Co-expressed genes (300):
CTD-2235C13.1, CH17-264B6.4, GPR101, RP11-325M4.2, RP11-313P13.4, HMGB3P15, RP11-571E6.1, RP11-476M19.1, CSAD, FAM204BP, KLRC3, UGT1A8, KDM2A, AC004911.2, UBQLN1, AC005255.6, ABTB2, SRRM2, ZFP41, RP3-431P23.2, RP11-212J19.1, KMT2D, TCP11X3P, CCDC182, DMRTB1,
SRCAP, DPRXP6, SOCS5P1, FAM25C, RP3-481F12.1, OSBPL7, MAGEE2, FGFR1OP2P1, RP11-467J12.3, RP11-313C15.2, OFD1P12Y, RP1-263J7.2, FAM166AP1, NFATC2, GAPDHP17, JAKMIP1, ACADSB, BOLL, UCP3, JARID2, FAM25BP, SUGP2, LUC7L2, RUNX1, SERTAD2,
CTD-3187F8.15, TCF20, GPR153, MYRFL, TMPRSS11GP, OOSP1P2, RP1-49C23.1, SF1, UCMA, OR7A5, LENG8, KRT18P4, SBF1P1, POLB, CBR4, POLR2A, CTD-2028E8.1, AF011889.5, TET3, BRD2, PILRB, PMS2P6, RP11-696F10.1, ATXN2L, IPO7P2,
POM121, ZNF316, GGT8P, CIC, EWSR1, TNRC18, ACIN1, ADHFE1, RP11-321E2.8, STK10, KDM5C, ATP2A2, FBRS, DDX17, SH3BP1, CSNK1D, ATG14, POM121C, RP11-508N12.3, DYRK1A, PRDM6, RP11-74C1.2, PTPRC, ZZEF1, AFF1,
MAPK8IP3, ILF3, MTND4LP19, PRR12, KLHL7, LMO7DN, MTA1, RP11-536L3.4, HNRNPUL1, GMEB2, NCOR2, GPHRA, ELF4, PMS2CL, UVSSA, RBM25, RP11-440L16.1, KCNJ12, ITPKB, FEM1C, PRRC2A, ARRDC2, KCNK9, CABIN1, TXNP1,
CPSF6, RNF220, PKD1P1, MLLT6, PRRC2C, RARS1, SNRNP70, TRAC, HNRNPK, RP11-1212A22.1, SMG5, ZYG11B, OTUD4, RPL6P21, SIPA1L3, RAPGEF1, CD3D, RPL17P35, ERF, MYO9B, DCAF1, SPSB3, CD84, MSI2, UBR4,
SRSF5, FMNL1, CLASRP, DPPA5P4, OR6C72P, ERICH5, CDK12, RP11-488L18.4, ALK, RP11-958N24.1, RP11-18B3.2, POLD1, ZNF41, OR52E2, CICP14, RAI1, ESYT2, WASH5P, ETS2, MYO15B, PBX2, CHD3, P2RY4, HCFC1, SYNGAP1,
OR10J8P, TDRD7, PLEKHA2, TGFBR3, HTT, CNOT3, NOP53, ATXN1L, TUBB8P6, MACROH2A1, DDX39B, HNRNPL, SFPQ, PNRC1, RPL22, ARHGEF2, TGOLN2, RPL7AP69, WEE1, ZBTB39, PNN, LAIR2, ECPAS, NOTCH1, RP11-216F5.1,
REXO1, ZMIZ2, ZNF512B, RP4-816N1.8, BRD9, LRRC28, AC069282.6, WDR82P1, PACS1, PPP3R1, TM9SF3, SMPD4, RP11-46H11.2, HNRNPD, HNRNPUL2-BSCL2, ANAPC2, KLF13, FOSL2, MTND4P19, GIGYF1, CCN3, MED13L, PPAN-P2RY11, ANKRD11, FCHSD1,
CCNL1, MARK2, SF3A1, TRGC2, RP11-429O2.1, LTB4R2, RP11-351N4.4, PABPC1, NUFIP2, ITPRID2, RP11-497H16.7, HIVEP2, HNRNPA3, PI4KA, RP11-3J11.1, PHRF1, MCL1, PIEZO1, RELA, C1orf52, MEF2D, PCGF3, RIN3, COG2, GGA3,
SCAF4, ATN1, ANTKMT, HNRNPUL2, PER1, FAM194C, KRT18P19, DYNC1H1, MED13, FBRSL1, RANBP2, TPT1, BCL2, AC093162.5, CMTR1, MYCBP2, FPGS, AKAP17A, LDB1, CTD-2207O23.3, SMG1, IGLVIVOR22-2, NDEL1, SPOCK2, ZNF217,
NGFR, KAT6A, AHNAK, DCAF15, BHLHE40, TBC1D9B, RPS3AP3, ZNF142, SKI, PPTC7, MAP3K5, SBF1, NUP205, CHFR, IPO7, EIF4G2, RPS27P16, TRBV28, PURB, H1-10, MYH9, KRT18P63, KDM6B, EIF3A, AP000769.1
